# URMC-099

Organism: Homo sapiens
Source: Probes & Drugs

Targets (44):
- PRKAA1 (protein kinase AMP-activated catalytic subunit alpha 1): biochemical pActivity 5.82
- SRC (SRC proto-oncogene, non-receptor tyrosine kinase): biochemical pActivity 5.36
- AURKA (aurora kinase A): biochemical pActivity 6.97
- DAPK3 (death associated protein kinase 3): inhibitor; biochemical pActivity 6.82
- PRKAG2 (protein kinase AMP-activated non-catalytic subunit gamma 2): biochemical pActivity 5.82
- LRRK2 (leucine rich repeat kinase 2): inhibitor; biochemical pActivity 7.96
- PRKAG1 (protein kinase AMP-activated non-catalytic subunit gamma 1): biochemical pActivity 5.82
- CDKL2 (cyclin dependent kinase like 2): inhibitor
- IGF1R (insulin like growth factor 1 receptor): biochemical pActivity 6.51
- MAP3K11 (mitogen-activated protein kinase kinase kinase 11): inhibitor; biochemical pActivity 7.85; cellular pActivity 6.34
- MAP3K10 (mitogen-activated protein kinase kinase kinase 10): inhibitor; biochemical pActivity 7.38
- DLK1 (delta like non-canonical Notch ligand 1): biochemical pActivity 6.99
- SYK (spleen associated tyrosine kinase): biochemical pActivity 6.14
- AURKB (aurora kinase B): biochemical pActivity 6.91
- ZAP70 (zeta chain of T cell receptor associated protein kinase 70): biochemical pActivity 5.3
- CDK2 (cyclin dependent kinase 2): biochemical pActivity 5.93
- MAP3K9 (mitogen-activated protein kinase kinase kinase 9): inhibitor; biochemical pActivity 7.72
- CDK1 (cyclin dependent kinase 1): biochemical pActivity 5.95
- NTRK1 (neurotrophic receptor tyrosine kinase 1): biochemical pActivity 7.07
- KCNH2 (potassium voltage-gated channel subfamily H member 2): cellular pActivity 4.68
- SGK1 (serum/glucocorticoid regulated kinase 1): biochemical pActivity 6.7
- MAP3K2 (mitogen-activated protein kinase kinase kinase 2): inhibitor; biochemical pActivity 6.18
- IKBKB (inhibitor of nuclear factor kappa B kinase subunit beta): biochemical pActivity 6.59
- PRKAA2 (protein kinase AMP-activated catalytic subunit alpha 2): biochemical pActivity 5.82
- CYP3A4 (cytochrome P450 family 3 subfamily A member 4): biochemical pActivity 4.79
- CHUK (component of inhibitor of nuclear factor kappa B kinase complex): biochemical pActivity 6.23
- FLT1 (fms related receptor tyrosine kinase 1): biochemical pActivity 7.41
- PRKAB2 (protein kinase AMP-activated non-catalytic subunit beta 2): biochemical pActivity 5.82
- FLT3 (fms related receptor tyrosine kinase 3): inhibitor; biochemical pActivity 8.4
- MAPK8 (mitogen-activated protein kinase 8): biochemical pActivity 5.49
- MAPK14 (mitogen-activated protein kinase 14): biochemical pActivity 4.92
- INSR (insulin receptor): biochemical pActivity 6.7
- PRKAG3 (protein kinase AMP-activated non-catalytic subunit gamma 3): biochemical pActivity 5.82
- ROCK1 (Rho associated coiled-coil containing protein kinase 1): biochemical pActivity 5.99
- MET (MET proto-oncogene, receptor tyrosine kinase): biochemical pActivity 6.75
- NTRK2 (neurotrophic receptor tyrosine kinase 2): biochemical pActivity 6.66
- PRKAB1 (protein kinase AMP-activated non-catalytic subunit beta 1): biochemical pActivity 5.82
- MAPK1 (mitogen-activated protein kinase 1): biochemical pActivity 5.2
- SRPK2 (SRSF protein kinase 2): inhibitor
- LCK (LCK proto-oncogene, Src family tyrosine kinase): biochemical pActivity 6.48
- ROCK2 (Rho associated coiled-coil containing protein kinase 2): biochemical pActivity 6.96
- AURKC (aurora kinase C): biochemical pActivity 6.54
- ABL1 (ABL proto-oncogene 1, non-receptor tyrosine kinase): biochemical pActivity 8.34
- TNIK (TRAF2 and NCK interacting kinase): biochemical pActivity 8.28
